# TAL2 (TAL bHLH transcription factor 2)

Organism: Homo sapiens
Source: ChEA3 tissue library, ovary
Content: genes co-expressed with the factor in samples of this tissue

Co-expressed genes (300):
RP11-101E5.2, RP11-501H19.2, TRIM80P, RBM22P5, AC103563.2, GPR55, ACTG1P24, RP11-45M22.4, RP11-554D14.1, ST6GALNAC6, CDK9, KRT18P2, RP13-254B10.1, DUSP26, TEX12, GCM2, CH17-12M21.1, HNRNPA3P7, TLDC2, TBC1D3E, STX1B, RAB5C, CTB-118P15.3, CYP46A1, RUFY4,
CEP164, SPRED3, RP11-667M19.5, OR6R2P, MST1, GDI1, CD44, FCGR2C, TSPOAP1, EEF1DP2, ZNF90P3, SHROOM1, CNBD2, LPGAT1, AC027612.6, CSPG4P3Y, CSPG4P4Y, SHCBP1L, WNT2B, TMEM273, GNB3, DLGAP2, KRT8P44, CTD-3116E22.6, DRD5,
ZDHHC22, RP11-40A7.2, AC104131.1, TRAV22, ITFG2, HLA-DRB8, ANKH, HSPA8P6, MTCO3P24, RP11-708L7.7, CTD-2537I9.19, RP11-321E2.7, PSMB3P2, FHIP2B, FIGLA, RP11-9L18.2, SLC9A7P1, NECAB1, RP11-548K12.6, AC010412.1, AC022405.1, RSPRY1, LLNLR-304A6.2, SYNE3, GNA14,
VN2R10P, NEURL3, TRMU, AP000568.2, RP11-443F16.1, LSP1, GOLGA8K, WASH5P, HNRNPA3P12, PTGER3, HNRNPA1P63, RP11-144C15.1, MFAP3, MEIS3P1, RPL12P9, PHF12, MTFMT, AQP1, RAMP2, SMAD4, HTRA3, PRADC1P1, NDUFA3P2, OLR1, PABPN1L,
GABBR1, RP11-176H8.3, OPN1MW2, RP11-59H1.1, SNAI3, RPSAP67, OPN1LW, ADTRP, PI16, GJA1P1, FOXD1, PDCD1, ARSI, PRDX2P1, ARMC3, AE000660.4, FLCN, CYTH2, SIGLEC5, CDH23, CTD-2666L21.2, GCSHP3, IGHVII-23-1, SIGLEC18P, GABRE,
FYN, SH3GL1P3, GPR83, RP11-6J24.3, GJA6P, BTNL9, BCR, CMTM3, GGTLC5P, ANKRD11, UBR7, CHRDL1, RAF1P1, BEND3P3, MPPE1P1, OTULIN, STIMATE-MUSTN1, FAM169BP, AC008265.2, GOLGA7B, SEMA6C, ACP2, RP11-39E3.4, IHO1, TUBGCP3,
RP5-1187M17.10, ATP13A3, PIP4P1, RIMS3, RP11-665C16.9, SORCS2, LPO, RPS12P20, PRDM5, KLHL8, SGPP1, PLA2G15, POPDC1, SLC35C1, RASGEF1C, KRT26, NNAT, OSBP, DNAJC9, CTBS, RP4-614O4.11, RAB7A, SYTL4, FBXL9P, RIC8A,
RP3-426I6.2, RP11-807E13.3, RP11-471L13.3, RPS15AP36, C15orf62, EDC4, AMZ2, SCARA5, CTD-2054N24.1, TFEB, VSTM2A, CHAMP1, TIPIN, FHL3, CDK5RAP3, NUMBL, CTC-455F18.3, ERI1, A3GALT2, ASPSCR1, EIF4A1P5, PRND, SLC25A36P1, CTD-2349B8.1, NUDT18,
OR2Q1P, CHRNB1, GFPT2, C3AR1, KLK4, INKA1, NMT1, DEFA4, HNRNPA1P49, FAM86B2, DRAM1, CLEC4GP1, ADAM23, NOG, RP13-104F24.3, RP11-744K17.8, TIAM2, CTD-2561J22.3, HDAC3, RAB28, WDR5, VAT1, CCDC144NL, CCL27, MIR9-1HG,
RP11-823P9.3, MMP17, ATXN7, RP11-118B18.3, LRRC32, TYMS, TEKTIP1, RP11-565J7.1, CORO1C, FKBP15, DPYSL5, AC108463.2, NLRP12, NT5C3B, CADM3, RP11-490G8.1, RIPOR1, CHAD, RPL23P2, WBP1LP2, AC016292.3, PCDH10, GNA11, SAMD4A, IGFBPL1,
RUSC2, PARP11, ANKRD17, HS3ST2, LINC02693, NRARP, VPS4A, ADAM12, AC004985.12, TNXA, ALX1, YBX1P6, PHETA1, BUD13, PDLIM7, CORO6, NCAPD3, SLC27A4, CDIP1, KPNB1, RPL7AP10, FAM168B, FBXL6, MTA2, CKAP4,
THBD, SLC7A11, IRAK1BP1, EEF1A1P39, SSRP1, SAE1, CTBP2, SMARCD1, LIMA1, LRRC59, KCTD9P1, NEDD8-MDP1, MED22, CTSD, IPO5, FAM90A25P, ILRUN, APCDD1L, IGDCC4, PHKA1, STKLD1, NOC4L, RP4-800M22.1, AC073850.6, RAB32
